# GO0001522 pseudouridine synthesis

Organism: Homo sapiens
Source: miEAA, miRWalk GO mature

microRNAs (19):
- hsa-let-7b-5p
- hsa-let-7d-5p
- hsa-miR-124-3p
- hsa-miR-151a-3p
- hsa-miR-151a-5p
- hsa-miR-155-5p
- hsa-miR-16-5p
- hsa-miR-17-5p
- hsa-miR-196a-5p
- hsa-miR-26b-5p
- hsa-miR-296-3p
- hsa-miR-30d-5p
- hsa-miR-32-5p
- hsa-miR-335-5p
- hsa-miR-34a-5p
- hsa-miR-361-5p
- hsa-miR-375-3p
- hsa-miR-505-3p
- hsa-miR-935
